type 2 diabetes
Mus musculus, PTMsigDB

Category: disease-associated sites curated by PhosphoSitePlus

Proteins with sites that go up (5):
- Cacna1c (calcium channel, voltage-dependent, L type, alpha 1C subunit): S1927 up; PMID 28119464
- Irs1 (insulin receptor substrate 1): S307 up; S1097 up; PMID 16777975, 17709744
- Klhl3 (kelch-like 3): S433 up; PMID 30914436
- Rps6kb1 (ribosomal protein S6 kinase B1): T412 up; PMID 17709744, 18701453
- Ryr2 (ryanodine receptor 2, cardiac): S2813 up; PMID 23516528

Proteins with sites that go down (11):
- Insr (insulin receptor): Y1179 down; Y1180 down; PMID 15033922
- Mafa (MAF bZIP transcription factor A): S65 down; PMID 34644565
- Creb1 (cAMP responsive element binding protein 1): S119 down; PMID 34193609
- Foxo1 (forkhead box O1): T24 down; PMID 16777975
- Nos3 (nitric oxide synthase 3, endothelial cell): S1176 down; PMID 35017029
- Eif2b5 (eukaryotic translation initiation factor 2B, subunit 5 epsilon): S540 down; PMID 18701453
- Akt1 (Akt serine/threonine kinase 1): S473 down; PMID 17130464, 15033922, 16777975
- Gsk3a (glycogen synthase kinase 3 alpha): S21 down; PMID 17130464, 15033922
- Gsk3b (glycogen synthase kinase 3 beta): S9 down; PMID 17130464, 18701453
- Tbc1d4 (TBC1 domain family, member 4): T649 down; PMID 17130464
- Akt1s1 (AKT1 substrate 1): T247 down; PMID 17130464
